Set: DG(20:4n6/0:0/22:5n6)
Species: Homo sapiens
Database: Harmonizome dataset HMDB Metabolites of Enzymes
Link: http://www.hmdb.ca/metabolites/HMDB56335
Set type: metabolite
Association: protein-metabolite associations by manual literature curation
Measurement: association by literature curation

Genes (108):
UNC13A, PLCZ1, RASGRP1, ARAF, PLCB3, AGK, DGKH, TNS2, CHPT1, VAV3, MOGAT2, ARHGAP29, RASSF1, CEL, ARHGEF2, RASGRP2, MYO9B, CDS2, UNC13C, TRPC3, ROCK1, AWAT2, UNC13B, LIPC, PRKCQ,
PRKCB, ARHGEF28, PLPP3, PLPP1, ROCK2, CDC42BPA, PRKD2, LIPE, PNPLA4, PLCD4, PNLIP, PLCG2, ARHGAP45, MOGAT1, PLPP2, PRKCI, PLCH1, DGKA, PRKCZ, CIT, DGKD, PRKD3, RAPGEF2, DGKE, STAC3,
DAGLA, DAGLB, DGAT1, PLCB2, SGMS1, PRKCA, DGKG, PLCD3, AKAP13, DGKI, CDC42BPB, AWAT1, PLCE1, PGS1, PLCD1, LPL, DEF8, LIPG, PRKCG, DGKQ, CDS1, RASGRP4, PLCG1, CDIPT, DGKB,
VAV2, PLEKHM1, DGKK, TRPC7, PLEKHM3, PNLIPRP3, PNPLA3, PNPLA2, PCYT1A, SGMS2, PLCB1, PITPNM1, GAL3ST1, SLC27A1, PRKCE, KSR1, PRKCD, CDC42BPG, PLCB4, PLCH2, DGAT2, DGAT2L6, PRKD1, BRAF, GMIP,
PNLIPRP2, PRKCH, TRPC6, RAF1, MOGAT3, LIPF, PNLIPRP1, KSR2
